Organism: Homo sapiens
Source: miEAA, NPInter mature

microRNAs (2):
hsa-miR-140-3p, hsa-miR-15b-5p

microRNA set: AIFM2
